PLAAT5 (Homo sapiens): relations recorded in curated interaction databases

PLAAT5 interacts with APP (BioGRID) [PMID 21832049]; CLK1 (BioGRID) [PMID 26167880]; GGACT (IntAct/BioGRID) [PMID 25416956, 32296183]; GOLGA2 (IntAct/BioGRID) [PMID 25416956, 32296183]; HOMER3 (IntAct/BioGRID) [PMID 32296183]; VCPIP1 (IntAct/BioGRID) [PMID 26186194, 28514442, 33961781]; ZNF783 (IntAct) [PMID 25416956].